Set: LINC02424
Species: Homo sapiens
Database: Enrichr library lncHUB lncRNA Co-Expression
Set type: genes whose expression correlates most with the named gene across public RNA-seq samples
Resource: https://amp.pharm.mssm.edu/lnchub/

Genes (100):
- ADAMTS2 (ADAM metallopeptidase with thrombospondin type 1 motif 2)
- ASH1L (ASH1 like histone lysine methyltransferase)
- BBS10 (Bardet-Biedl syndrome 10)
- BBS9 (Bardet-Biedl syndrome 9)
- BCL9 (BCL9 transcription coactivator)
- BORCS5 (BLOC-1 related complex subunit 5)
- BORCS8-MEF2B (BORCS8-MEF2B readthrough)
- C19orf38 (chromosome 19 open reading frame 38)
- CALHM1 (calcium homeostasis modulator 1)
- CCDC59 (coiled-coil domain containing 59)
- CDC5L (cell division cycle 5 like)
- CENPQ (centromere protein Q)
- CFAP418 (cilia and flagella associated protein 418)
- CHODL (chondrolectin)
- CLEC17A (C-type lectin domain containing 17A)
- CNOT2 (CCR4-NOT transcription complex subunit 2)
- CNTN5 (contactin 5)
- COL14A1 (collagen type XIV alpha 1 chain)
- COL5A2 (collagen type V alpha 2 chain)
- DCAF12L2 (DDB1 and CUL4 associated factor 12 like 2)
- DCC (DCC netrin 1 receptor)
- DDIT3 (DNA damage inducible transcript 3)
- DKK2 (dickkopf Wnt signaling pathway inhibitor 2)
- E2F7 (E2F transcription factor 7)
- EVC2 (EvC ciliary complex subunit 2)
- FFAR3 (free fatty acid receptor 3)
- FKBP14 (FKBP prolyl isomerase 14)
- FKBP9 (FKBP prolyl isomerase 9)
- FRS2 (fibroblast growth factor receptor substrate 2)
- GARS1 (glycyl-tRNA synthetase 1)
- GBA1 (glucosylceramidase beta 1)
- GNG13 (G protein subunit gamma 13)
- GPR33 (G protein-coupled receptor 33)
- GPR42 (G protein-coupled receptor 42)
- GPX8 (glutathione peroxidase 8 (putative))
- HERPUD2 (HERPUD family member 2)
- HS3ST4 (heparan sulfate-glucosamine 3-sulfotransferase 4)
- HYCC1 (hyccin PI4KA lipid kinase complex subunit 1)
- IGLL1 (immunoglobulin lambda like polypeptide 1)
- IHO1 (interactor of HORMAD1 1)
- ITM2A (integral membrane protein 2A)
- IZUMO4 (IZUMO family member 4)
- JAZF1 (JAZF zinc finger 1)
- KBTBD2 (kelch repeat and BTB domain containing 2)
- KLHL7 (kelch like family member 7)
- LPXN (leupaxin)
- LRP6 (LDL receptor related protein 6)
- LTBP4 (latent transforming growth factor beta binding protein 4)
- MAML1 (mastermind like transcriptional coactivator 1)
- MARS1 (methionyl-tRNA synthetase 1)
- MEF2B (myocyte enhancer factor 2B)
- MIXL1 (Mix paired-like homeobox)
- MMP14 (matrix metallopeptidase 14)
- MMUT (methylmalonyl-CoA mutase)
- MOB3A (MOB kinase activator 3A)
- NAV3 (neuron navigator 3)
- NID1 (nidogen 1)
- NMS (neuromedin S)
- NOX3 (NADPH oxidase 3)
- NUP42 (nucleoporin 42)
- OR1G1 (olfactory receptor family 1 subfamily G member 1)
- OR2M4 (olfactory receptor family 2 subfamily M member 4)
- OR5B21 (olfactory receptor family 5 subfamily B member 21)
- OS9 (OS9 endoplasmic reticulum lectin)
- OSBPL3 (oxysterol binding protein like 3)
- P2RY8 (P2Y receptor family member 8)
- PCDH18 (protocadherin 18)
- PLEKHA8 (pleckstrin homology domain containing A8)
- POU2AF1 (POU class 2 homeobox associating factor 1)
- POU2F2 (POU class 2 homeobox 2)
- PTGFR (prostaglandin F receptor)
- PYGO2 (pygopus family PHD finger 2)
- RGS13 (regulator of G protein signaling 13)
- RP9 (RP9 pre-mRNA splicing factor)
- RUSC1 (RUN and SH3 domain containing 1)
- S1PR2 (sphingosine-1-phosphate receptor 2)
- SCAF11 (SR-related CTD associated factor 11)
- SERPINA9 (serpin family A member 9)
- SH2B2 (SH2B adaptor protein 2)
- SH3PXD2B (SH3 and PX domains 2B)
- SHISA8 (shisa family member 8)
- SLC35B2 (solute carrier family 35 member B2)
- SPDL1 (spindle apparatus coiled-coil protein 1)
- SPMIP4 (sperm microtubule inner protein 4)
- SYDE1 (synapse defective Rho GTPase activating protein 1)
- TAS1R3 (taste 1 receptor member 3)
- TBC1D9B (TBC1 domain family member 9B)
- TERF2 (telomeric repeat binding factor 2)
- TLR9 (toll like receptor 9)
- TRIL (TLR4 interactor with leucine rich repeats)
- TSHZ3 (teashirt zinc finger homeobox 3)
- UBTD2 (ubiquitin domain containing 2)
- VPREB3 (V-set pre-B cell surrogate light chain 3)
- XKR3 (XK related 3)
- YY1AP1 (YY1 associated protein 1)
- ZFHX4 (zinc finger homeobox 4)
- ZNF367 (zinc finger protein 367)
- ZNF454 (zinc finger protein 454)
- ZNF705EP (zinc finger protein 705E, pseudogene)
- ZNF804A (zinc finger protein 804A)
